Organism: Mus musculus
Source: Mouse Genome Informatics, Mammalian Phenotype annotations of single-gene genotypes

Genes whose perturbation gives this phenotype (3):
- Cftr (CF transmembrane conductance regulator): Cftr<tm1Unc>/Cftr<tm1Unc> PMID:1380723; Cftr<tm1Unc>/Cftr<tm1Unc> PMID:7527588
- Slc12a2 (solute carrier family 12, member 2): Slc12a2<tm1Ges>/Slc12a2<tm1Ges> PMID:10480906
- Slc4a4 (solute carrier family 4 (anion exchanger), member 4): Slc4a4<tm1Ges>/Slc4a4<tm1Ges> PMID:17192275

Phenotype: coiled cecum
corkscrew or worm-like appearance of the large sac at the ileum and large intestine junction
Identifier: MP:0009478
Synonyms: coiled caecum
Parent terms: is a abnormal cecum morphology
